Organism: Homo sapiens
Source: miEAA, GO Annotations indirect mature

microRNAs (159):
hsa-let-7f-2-3p, hsa-miR-1185-1-3p, hsa-miR-1185-2-3p, hsa-miR-1224-3p, hsa-miR-1228-3p, hsa-miR-125a-3p, hsa-miR-125b-5p, hsa-miR-1260a, hsa-miR-1260b, hsa-miR-1273h-3p, hsa-miR-1273h-5p, hsa-miR-128-3p, hsa-miR-129-5p, hsa-miR-1293, hsa-miR-1297, hsa-miR-1305, hsa-miR-140-5p, hsa-miR-1468-3p, hsa-miR-149-3p, hsa-miR-182-5p, hsa-miR-1911-5p, hsa-miR-192-5p, hsa-miR-194-5p, hsa-miR-196a-5p, hsa-miR-203b-5p,
hsa-miR-204-3p, hsa-miR-21-5p, hsa-miR-212-5p, hsa-miR-215-5p, hsa-miR-2467-3p, hsa-miR-26a-5p, hsa-miR-26b-5p, hsa-miR-30b-3p, hsa-miR-30c-1-3p, hsa-miR-30c-2-3p, hsa-miR-3122, hsa-miR-3174, hsa-miR-3187-3p, hsa-miR-32-5p, hsa-miR-329-3p, hsa-miR-330-3p, hsa-miR-335-5p, hsa-miR-33a-5p, hsa-miR-33b-5p, hsa-miR-34a-5p, hsa-miR-34b-3p, hsa-miR-3614-5p, hsa-miR-362-3p, hsa-miR-363-5p, hsa-miR-3663-5p,
hsa-miR-3668, hsa-miR-3678-3p, hsa-miR-3689a-3p, hsa-miR-3689b-3p, hsa-miR-3689c, hsa-miR-3689d, hsa-miR-371a-5p, hsa-miR-371b-5p, hsa-miR-372-5p, hsa-miR-373-3p, hsa-miR-373-5p, hsa-miR-377-5p, hsa-miR-379-3p, hsa-miR-382-5p, hsa-miR-3913-5p, hsa-miR-3924, hsa-miR-3934-5p, hsa-miR-411-3p, hsa-miR-4276, hsa-miR-4435, hsa-miR-4436a, hsa-miR-4460, hsa-miR-4465, hsa-miR-4470, hsa-miR-4483,
hsa-miR-4484, hsa-miR-450a-1-3p, hsa-miR-455-3p, hsa-miR-4646-5p, hsa-miR-4659a-3p, hsa-miR-4659b-3p, hsa-miR-4691-5p, hsa-miR-4700-3p, hsa-miR-4701-5p, hsa-miR-4716-5p, hsa-miR-4726-3p, hsa-miR-4728-5p, hsa-miR-4747-5p, hsa-miR-4755-3p, hsa-miR-4778-3p, hsa-miR-4795-5p, hsa-miR-484, hsa-miR-490-3p, hsa-miR-495-5p, hsa-miR-5000-3p, hsa-miR-5008-5p, hsa-miR-5011-5p, hsa-miR-515-5p, hsa-miR-5190, hsa-miR-5196-5p,
hsa-miR-519d-5p, hsa-miR-519e-5p, hsa-miR-548an, hsa-miR-548as-3p, hsa-miR-548s, hsa-miR-5581-3p, hsa-miR-5681b, hsa-miR-5695, hsa-miR-5697, hsa-miR-588, hsa-miR-590-5p, hsa-miR-6086, hsa-miR-6131, hsa-miR-616-5p, hsa-miR-629-3p, hsa-miR-640, hsa-miR-646, hsa-miR-647, hsa-miR-6499-3p, hsa-miR-6500-3p, hsa-miR-6513-5p, hsa-miR-6516-5p, hsa-miR-660-3p, hsa-miR-660-5p, hsa-miR-6718-5p,
hsa-miR-6721-5p, hsa-miR-6745, hsa-miR-6748-5p, hsa-miR-6749-3p, hsa-miR-6756-5p, hsa-miR-6766-5p, hsa-miR-6768-3p, hsa-miR-6769a-5p, hsa-miR-6769b-5p, hsa-miR-6779-5p, hsa-miR-6780a-5p, hsa-miR-6785-5p, hsa-miR-6788-5p, hsa-miR-6792-3p, hsa-miR-6799-5p, hsa-miR-6807-5p, hsa-miR-6813-3p, hsa-miR-6842-3p, hsa-miR-6843-3p, hsa-miR-6848-3p, hsa-miR-6851-5p, hsa-miR-6875-3p, hsa-miR-6883-5p, hsa-miR-7106-5p, hsa-miR-764,
hsa-miR-7847-3p, hsa-miR-7851-3p, hsa-miR-7852-3p, hsa-miR-7977, hsa-miR-8078, hsa-miR-8485, hsa-miR-887-5p, hsa-miR-92a-3p, hsa-miR-92b-3p

microRNA set: ER to Golgi ceramide transport (GO:0035621)
